Organism: Macaca mulatta
Source: Gene Ontology annotations
Aspect: biological process
Evidence codes: IBA biological aspect of ancestor; IEA electronic annotation

Genes annotated directly (1):
- CLDN4 (claudin 4): involved in, IBA

Genes annotated directly: involved in, IEA (7):
- CLCNKB (chloride voltage-gated channel Kb)
- LOC703259
- CLDN19 (claudin 19)
- CLDN16 (claudin 16)
- LOC694289
- NHERF1 (NHERF family PDZ scaffold protein 1)
- KCNQ1 (potassium voltage-gated channel subfamily Q member 1)

Genes annotated directly: involved in, IBA; IEA (4):
- TRPV5 (transient receptor potential cation channel subfamily V member 5)
- PTH1R (parathyroid hormone 1 receptor)
- PRKACA (protein kinase cAMP-activated catalytic subunit alpha)
- PTH (parathyroid hormone)

Further genes annotated to more specific terms (20):
- OXSR1 (oxidative stress responsive kinase 1)
- WNK3 (WNK lysine deficient protein kinase 3)
- WNK4 (WNK lysine deficient protein kinase 4)
- EDNRA (endothelin receptor type A)
- SLC5A1 (solute carrier family 5 member 1)
- STK39 (serine/threonine kinase 39)
- KLHL3 (kelch like family member 3)
- SLC5A2 (solute carrier family 5 member 2)
- SLC12A3 (solute carrier family 12 member 3)
- HYAL2 (hyaluronidase 2)
- AMN (amnion associated transmembrane protein)
- HNF1A (HNF1 homeobox A)
- SLC6A18 (solute carrier family 6 member 18)
- SLC5A4 (solute carrier family 5 member 4)
- EDNRB (endothelin receptor type B)
- MAGED2 (MAGE family member D2)
- HAS2 (hyaluronan synthase 2)
- GSN (gelsolin)
- AVPR2 (arginine vasopressin receptor 2)
- EDN1 (endothelin 1)

GO term: renal absorption
A renal system process in which water, ions, glucose and proteins are taken up from the collecting ducts, glomerulus and proximal and distal loops of the nephron. In non-mammalian species, absorption may occur in related structures (e.g. protein absorption is observed in nephrocytes in Drosophila, see PMID:23264686).
Identifier: GO:0070293
Synonyms: nephron absorption; renal reabsorption
Parent terms: is a renal system process
Child terms with annotated genes: renal D-glucose absorption (4); renal sodium ion absorption (11); renal water absorption (3); renal protein absorption (3); renal phosphate ion absorption (1); renal amino acid absorption (1)
